Organism: Homo sapiens
Source: DSigDB
Evidence: text mining of abstracts

Genes named with it (14):
- BCL2 (BCL2 apoptosis regulator): PMID 22082069, 24935577, 24463056, 20379460, 20373764, 20732338
- CASP3 (caspase 3): PMID 20003911, 21240523, 20379460, 20373764, 22645991, 21220495
- CDK2 (cyclin dependent kinase 2): PMID 21586513, 21586513, 24146019, 24146019, 21119048
- EIF4EBP1 (eukaryotic translation initiation factor 4E binding protein 1): PMID 22021677, 22021677, 24861637, 22465879, 20170512
- ESR1 (estrogen receptor 1): PMID 21374731, 21842418, 19798068, 21893382, 21816844, 22245120
- IGFBP1 (insulin like growth factor binding protein 1): PMID 20148110, 21813405, 21813405, 22246620, 22246620, 24441676
- IL6 (interleukin 6): PMID 21846333, 23593346, 23593346, 20347815, 22246620
- MTOR (mechanistic target of rapamycin kinase): PMID 22021677, 24861637, 23125225, 20170512, 20170512
- NMU (neuromedin U): PMID 20662802, 21964634, 22329818, 20424134, 22245120
- PCNA (proliferating cell nuclear antigen): PMID 23564793, 23705792, 22044852, 20932324, 23651036, 21865407
- PGR (progesterone receptor): PMID 21374731, 22523287, 21922383, 23656453, 20661826, 21119048
- RHO (rhodopsin): PMID 21508160, 21660315, 24967179, 20003911, 23951079, 22387136
- TP53 (tumor protein p53): PMID 20373764, 22645991, 20732338, 21791570, 20730604, 24459704
- TSC1 (TSC complex subunit 1): PMID 22155367, 21111741, 21277301, 22511931, 20965277, 22209521

Compound: N-Methyl-N-nitrosourea
